Phenotype: abnormal vagina orifice morphology
Species: Mus musculus
Database: Mouse Genome Informatics, Mammalian Phenotype annotations of single-gene genotypes
Description: any structural anomaly of the median slit located inferior and posterior to the external urethral orifice in the female; the exit for menstrual flow and birth and the entrance for the penis during sexual intercourse; the size and appearance of the vaginal orifice varies inversely with that of the hymen (G. membrane), a thin fold of mucous membrane that surrounds the vaginal orifice
Identifier: MP:0001142
Synonyms: abnormal introitus of vagina morphology; abnormal orificium vaginae morphology; abnormal ostium vaginae morphology; abnormal vagina opening; abnormal vaginal introitus morphology; abnormal vaginal opening
Parent terms: is a abnormal vagina morphology
Child terms with annotated genes: constricted vagina orifice (6); vagina atresia (20); abnormal hymen development (2)

Genes whose perturbation gives this phenotype (9):
- Ddr2 (discoidin domain receptor family, member 2): Ddr2<slie>/Ddr2<slie> PMID:18483174
- Fshr (follicle stimulating hormone receptor): Fshr<tm1Saco>/Fshr<tm1Saco> PMID:11089565
- Gata5 (GATA binding protein 5): Gata5<tm1Eno>/Gata5<tm1Eno> PMID:10866681
- Gnrh1 (gonadotropin releasing hormone 1): Gnrh1<hpg>/Gnrh1<hpg> PMID:198666
- ipv (imperforate vagina): ipv/ipv PMID:2614062
- Kiss1 (KiSS-1 metastasis-suppressor): Kiss1<tm1Coll>/Kiss1<tm1Coll> PMID:17563351
- Lep (leptin): Lep<ob>/Lep<ob> PMID:12000791
- Lhcgr (luteinizing hormone/choriogonadotropin receptor): Lhcgr<tm1Zmlei>/Lhcgr<tm1Zmlei> PMID:11145749
- Tbx3 (T-box 3): Tbx3<tm1Pa>/Tbx3<+> PMID:12668638

Further genes annotated to more specific terms (24):
- Ar (androgen receptor)
- Bmf (BCL2 modifying factor)
- Cdkn1c (cyclin dependent kinase inhibitor 1C)
- Cga (glycoprotein hormones, alpha subunit)
- Dh (dominant hemimelia)
- Dhx58 (DExH-box helicase 58)
- Epha1 (Eph receptor A1)
- Gnrhr (gonadotropin releasing hormone receptor)
- Gpc3 (glypican 3)
- Igf2r (insulin-like growth factor 2 receptor)
- Kiss1r (KISS1 receptor)
- Kit (Kit proto-oncogene receptor tyrosine kinase)
- Kitl (kit ligand)
- Lbr (lamin B receptor)
- Lepr (leptin receptor)
- Lhfpl2 (lipoma HMGIC fusion partner-like 2)
- Lrp2 (low density lipoprotein receptor-related protein 2)
- Lztfl1 (leucine zipper transcription factor-like 1)
- Mertk (MER proto-oncogene tyrosine kinase)
- Ovol1 (ovo like zinc finger 1)
- Pax8 (paired box 8)
- smk
- us (urogenital syndrome)
- Vangl2 (VANGL planar cell polarity 2)
